# alpha helical protein insertion into mitochondrial outer membrane

Organism: Homo sapiens
Source: Gene Ontology annotations
Aspect: biological process
Evidence codes: IGI genetic interaction; IMP mutant phenotype

The import of alpha helical and tail-anchored proteins from the cytosol and their insertion into the mitochondrial outer membrane.

Genes annotated directly (3):
- TOMM70 (translocase of outer mitochondrial membrane 70): involved in, IGI with MTCH2 PMID:38428433
- MTCH1 (mitochondrial carrier 1): involved in, IMP PMID:38428433
- MTCH2 (mitochondrial carrier 2): involved in, IMP PMID:38428433

Identifier: GO:7770059
Parent terms: is a intracellular protein transport; is a protein insertion into mitochondrial outer membrane; is a protein localization to mitochondrion; is a protein localization to membrane; is a mitochondrial protein import pathway
